Organism: Homo sapiens
Source: Probes & Drugs

Targets (7):
- STK16 (serine/threonine kinase 16): inhibitor; biochemical pActivity 5.7
- MAPK14 (mitogen-activated protein kinase 14): inhibitor; biochemical pActivity 5.96
- CAMK2B (calcium/calmodulin dependent protein kinase II beta): inhibitor; biochemical pActivity 6.4
- CAMK2D (calcium/calmodulin dependent protein kinase II delta): inhibitor; biochemical pActivity 6.44
- MTHFD1 (methylenetetrahydrofolate dehydrogenase, cyclohydrolase and formyltetrahydrofolate synthetase 1): inhibitor; biochemical pActivity 5.82
- MAPK1 (mitogen-activated protein kinase 1): inhibitor; biochemical pActivity 6.06
- CAMK2G (calcium/calmodulin dependent protein kinase II gamma): inhibitor; biochemical pActivity 6.2

Compound: GSK1379708A
